# aortic valve disease 2

Organism: Xenopus laevis
Source: Alliance of Genome Resources disease annotations
Evidence codes: IEA electronic annotation

A bicuspid aortic valve disease that has material basis in heterozygous mutation in the SMAD6 gene on chromosome 15q22.

Associated genes (9):
- fto.L (FTO alpha-ketoglutarate dependent dioxygenase L homeolog): implicated via orthology, IEA based on FTO (Hsa)
- lmna.L (lamin A/C L homeolog): marker via orthology, IEA based on LMNA (Hsa)
- lmna.S (lamin A/C S homeolog): marker via orthology, IEA based on LMNA (Hsa)
- mmp2.S (matrix metallopeptidase 2 S homeolog): marker via orthology, IEA based on MMP2 (Hsa)
- nkx2-5.L (NK2 homeobox 5 L homeolog): implicated via orthology, IEA based on NKX2-5 (Hsa)
- nkx2-5.S (NK2 homeobox 5 S homeolog): implicated via orthology, IEA based on NKX2-5 (Hsa)
- smad6.2.L (SMAD family member 6, gene 2 L homeolog): implicated via orthology, IEA based on SMAD6 (Hsa)
- smad6.L (SMAD family member 6 L homeolog): implicated via orthology, IEA based on SMAD6 (Hsa)
- smad6.S (SMAD family member 6 S homeolog): implicated via orthology, IEA based on SMAD6 (Hsa)

Identifier: DOID:0080334
Synonyms: AOVD2; bicommissural aortic valve
Parent terms: is a autosomal dominant disease; is a bicuspid aortic valve disease
